insulin-like growth factor ternary complex
Sus scrofa, Gene Ontology annotations

A complex of three proteins, which in animals is approximately 150kDa and consists of the insulin-like growth factor (IGF), the insulin-like growth factor binding protein-3 (IGFBP-3), or -5 (IGFBP-5) and an acid-labile subunit (ALS). The complex plays a role in growth and development.

Identifier: GO:0042567
Synonyms: IGF ternary complex
Parent terms: is a insulin-like growth factor binding protein complex
Aspect: cellular component
Evidence codes: IEA electronic annotation

Genes annotated directly (2):
- IGFALS (insulin like growth factor binding protein acid labile subunit): part of, IEA
- IGFBP3 (insulin like growth factor binding protein 3): part of, IEA
